# ZNF566 (zinc finger protein 566)

Organism: Homo sapiens
Source: ChEA3 tissue library, other lower GI
Content: genes co-expressed with the factor in samples of this tissue

Co-expressed genes (300):
ZNF440, ZNF605, GTPBP10, SREK1, ZNF675, NEMF, ZNF615, ARID4B, ZNF197, ZNF529, ZNF431, SCAI, ZNF268, ZNF702P, MACROD2, SENP8, ZNF100, SANBR, MDM2, DMAC2L, LRP2BP, RBM25, ZNF570, TMOD3, ZNF383,
ZNF546, ICA1L, ZNF674, ZNF439, MRPL42, NAA15, USP49, ZNF549, ZNF470, ZNF595, OTUD6B, SPPL2A, ZNF876P, ZNF891, TMEM209, THAP9, ZNF790, ZNF799, AK9, ATP6AP1L, GPALPP1, HYCC2, DNAL1, CRYZL1, RP11-313J2.1,
PURA, ZNF765, CCAR1, ZNF714, RP11-255H23.2, MRE11, TADA2A, PRPF40A, ALG11, ZNF813, KIF3A, ZNF264, ST8SIA5, SCAF11, USP8, PGBD4, NSD3, ROCK1, ZFP30, ZNF816, KIAA1958, ATAD5, YIPF4, ZNF573, THOC2,
SENP7, U2SURP, MAP9, AGO3, CFAP44, ORC2, ERCC4, CCDC138, ODF2L, BCLAF3, LRRC34, ZNF43, CA5B, MPV17L, SRSF11, ZNF844, ZNF200, ZNF285, TAF1B, ZNF791, EPB41L4A, TLCD5, CCDC39, CENPL, PIGA,
ZNF793, WDR89, ARID4A, ABRAXAS1, SHQ1, CTD-2245F17.3, GSTCD, SRP19, OSGEPL1, PAWR, CADM1, ZNF486, ZNF430, SERAC1, RP11-632K20.7, CTDSPL2, IMPG2, BAZ1A, ZNF404, TMEM68, TRMT9B, MDM4, FSD2, TTF2, HEATR3,
FBXO22, RBM39, ESCO1, PACRGL, TPTE2P2, REST, ATXN3, SNRNP48, TRNT1, ANKRD12, PIAS2, CEP83, ARK2N, RPGR, LYRM7, SLC25A33, ZNF708, SPATA17, CCNT1, RNF115, CTB-16J4.1, SPEF2, PNISR, NPHP3-ACAD11, ST8SIA1,
EIF4E, ZFP14, IFT81, PRKAA2, DPY19L4, MINDY2, SLC22A16, CCDC66, HAUS3, VDAC1P8, ZNF680, LLPH, ZC3H6, RP11-366M4.11, CRPPA, ZNF432, CCT6A3P, SMIM14, INO80D, DGKE, RCAN3, DENND6A, NAA16, HMGB1, ZNF626,
GTF2H2, SUV39H2, ZNF493, G2E3, ZNG1B, ZNF347, C2orf69, PM20D2, ZNF701, CLHC1, KLRA1P, DMRTA1, ZNF44, TLCD4-RWDD3, ZNF107, FCF1, SRSF12, ZNF613, ZNF329, CRLF3, ZNF286B, RP11-814E24.3, ERI2, ZNF468, ZNF257,
HOOK3, ZNF564, CNOT7, GPATCH2, PHF6, SLF1, TIAM1, ZNF670, SPIN4, TMF1, KLRK1, ZNF461, UFL1, KRR1, PHIP, ZNF141, RAB28P5, BICD1, TCEANC, NUP107, RAD50, ANKRD18EP, AC026348.1, ZNHIT6, ZNF619,
LRIG2, IFT74, ALG10B, SHTN1, KRIT1, NXPE3, RBM41, CENPK, CENPQ, GEN1, TMEM67, KLHL14, NME9, C5orf24, KRABD4, PPM1K, DNAJB14, LRRC58, NME5, STRIP2, ZNF253, PGGT1B, CUL5, TEX21P, SEPTIN14,
CCP110, GNPNAT1, FIRRM, TRIM59, ANKRD26, CFAP91, TMEM260, RP11-10O17.1, ZNF540, GCFC2, SLX4IP, EDRF1, ZNF713, CCSAP, KLHL8, RAD17, PRRG4, C21orf91, ALG6, RP11-274B21.1, ZNF600, ZNF812P, ZFYVE16, CNOT10, ERLEC1P1,
CTD-2062F14.2, AEBP2, SNX16, BDP1, CSPG4P12, KTN1, TYW5, RNF2, IFT70A, CEP78, ZNF551, TRIM13, XIAP, METTL8, SMC5, CYP4F62P, ZNF721, CCNE2, STIL, ZNF180, ZNF525, AC008914.1, CEP57L1, TSGA10, NPIPB9
